# ZJCK-6-46

Organism: Homo sapiens
Source: Probes & Drugs

Targets (11):
- DYRK1B (dual specificity tyrosine phosphorylation regulated kinase 1B): biochemical pActivity 8.99
- GSK3B (glycogen synthase kinase 3 beta): biochemical pActivity 5.85
- CLK1 (CDC like kinase 1): biochemical pActivity 8.78
- CLK4 (CDC like kinase 4): biochemical pActivity 7.41
- CLK3 (CDC like kinase 3): biochemical pActivity 7.41
- CYP2C19 (cytochrome P450 family 2 subfamily C member 19): biochemical pActivity 5.99
- DYRK2 (dual specificity tyrosine phosphorylation regulated kinase 2): biochemical pActivity 7.85
- CYP2C9 (cytochrome P450 family 2 subfamily C member 9): biochemical pActivity 6.62
- DYRK3 (dual specificity tyrosine phosphorylation regulated kinase 3): biochemical pActivity 7.76
- DYRK1A (dual specificity tyrosine phosphorylation regulated kinase 1A): biochemical pActivity 9.17; cellular pActivity 7.86
- DYRK4 (dual specificity tyrosine phosphorylation regulated kinase 4): biochemical pActivity 6.4
